Organism: Homo sapiens
Source: miEAA, NPInter mature

microRNAs (130):
hsa-miR-1-3p hsa-miR-105-3p hsa-miR-106a-3p hsa-miR-106b-3p hsa-miR-10a-3p hsa-miR-1183 hsa-miR-1225-3p hsa-miR-1233-3p hsa-miR-1246 hsa-miR-1260a hsa-miR-1260b hsa-miR-1263 hsa-miR-1267 hsa-miR-127-3p hsa-miR-1283 hsa-miR-129-2-3p hsa-miR-1297 hsa-miR-1301-3p hsa-miR-136-3p hsa-miR-144-3p hsa-miR-149-3p hsa-miR-150-3p hsa-miR-155-3p hsa-miR-16-1-3p hsa-miR-17-3p
hsa-miR-186-3p hsa-miR-187-3p hsa-miR-188-3p hsa-miR-190a-5p hsa-miR-190b-5p hsa-miR-194-5p hsa-miR-19a-3p hsa-miR-19b-1-5p hsa-miR-19b-2-5p hsa-miR-2052 hsa-miR-2054 hsa-miR-206 hsa-miR-208a-3p hsa-miR-208b-3p hsa-miR-20a-3p hsa-miR-20b-3p hsa-miR-2113 hsa-miR-2116-3p hsa-miR-218-1-3p hsa-miR-218-2-3p hsa-miR-221-3p hsa-miR-222-3p hsa-miR-223-3p hsa-miR-26a-1-3p hsa-miR-26a-2-3p
hsa-miR-26b-3p hsa-miR-27b-3p hsa-miR-299-3p hsa-miR-29a-3p hsa-miR-302c-3p hsa-miR-3065-3p hsa-miR-3143 hsa-miR-3148 hsa-miR-3149 hsa-miR-3163 hsa-miR-3174 hsa-miR-3179 hsa-miR-3190-5p hsa-miR-32-3p hsa-miR-330-3p hsa-miR-374a-3p hsa-miR-379-3p hsa-miR-380-3p hsa-miR-411-3p hsa-miR-4255 hsa-miR-4264 hsa-miR-4272 hsa-miR-4280 hsa-miR-4282 hsa-miR-4289
hsa-miR-4299 hsa-miR-4303 hsa-miR-4328 hsa-miR-490-3p hsa-miR-493-3p hsa-miR-495-3p hsa-miR-496 hsa-miR-498-5p hsa-miR-499a-3p hsa-miR-500a-3p hsa-miR-505-3p hsa-miR-519d-3p hsa-miR-520d-3p hsa-miR-520g-3p hsa-miR-520h hsa-miR-524-3p hsa-miR-526b-3p hsa-miR-532-3p hsa-miR-539-5p hsa-miR-543 hsa-miR-545-3p hsa-miR-548a-5p hsa-miR-548c-3p hsa-miR-548i hsa-miR-548n
hsa-miR-548p hsa-miR-548t-5p hsa-miR-548v hsa-miR-551b-3p hsa-miR-557 hsa-miR-559 hsa-miR-5688 hsa-miR-570-3p hsa-miR-573 hsa-miR-584-5p hsa-miR-590-3p hsa-miR-592 hsa-miR-595 hsa-miR-599 hsa-miR-615-3p hsa-miR-627-5p hsa-miR-629-3p hsa-miR-630 hsa-miR-642a-5p hsa-miR-643 hsa-miR-653-5p hsa-miR-7-1-3p hsa-miR-7-2-3p hsa-miR-766-3p hsa-miR-767-3p
hsa-miR-802 hsa-miR-875-3p hsa-miR-9-3p hsa-miR-93-3p hsa-miR-96-3p

microRNA set: CDH2
